ZSCAN23 (zinc finger and SCAN domain containing 23)
Homo sapiens, ChEA3, ARCHS4 co-expression library

Content: the 300 genes whose expression follows the factor's most closely across public RNA-seq samples

Co-expressed genes (300):
MTND4P29, IGKV2D-14, WSB1, NREP, MAGED4, TRO, MLLT11, FNBP1L, FZD3, GSTA4, RPL7AP23, RCN2, TUBA1A, TUBB2B, CDH2, SOX11, B3GNTL1P1, SRP9, SLAMF6P1, STMN1, MAGED4B, CYCSP44, PMS2P2, OR55B1P, TUBB3,
TMSB15A, ICE2P2, PCDHB2, ATAT1, TTC3, MAPK10, CBX5, DPYSL5, TMEM35A, MARCHF6, ZNF260, CADM1, HDAC2, CRMP1, TCEAL7, NUDT10, SANBR, ZFHX4, DDX25, SLC25A39P1, MTCO1P19, TRIM13, DCC, TUB, YWHAQ,
ZNF738, TIA1, ST8SIA2, MAP2, MAGED1, TCF12, MTND2P26, MACROH2A2, ZNF532, SSBP2, UBE2E3, HMGCR, CSRNP3, MYEF2, ZNF608, TAGLN3, H3C6, ZC2HC1A, SKIDA1, WNK3, PFN2, MTATP6P19, GNG2, MSMO1, POU3F4,
ADAMTS6, KLHL7, KCNT2, CEP170, NOVA1, JPT1, CXADR, DIXDC1, HSDL1, TMSB15B, MPPED2, PTBP2, IFT81, FUBP1, ZNF254, ZNF324B, CCDC160, KCNH8, MAPK8, CLASP2, BRD3, SGCE, GDAP1, MPDZ, ZNF708,
KDM5B, DPYSL2, TBC1D19, RO60, FRMPD2B, KLHL9, CHD7, PGAP1, FSD1L, RUFY3, ANXA11, LNP1, ROBO1, ABCB5, TUT4, SMARCAD1, TRIM2, RSPRY1, ABI2, ZNF521, PTPRG, MTND4LP11, SOX4, TRIM36, RBFOX2,
BAZ2B, TMEM169, TUBB, PNMA1, TSPAN6, KBTBD6, PCDHGB4, PKIA, HSBP1, EPHA4, BLCAP, ZNF43, KATNBL1, TP53BP1, ENAH, FXYD6, BTF3L4, KIDINS220, INA, PHF6, SLC16A14, GNG3, SYT11, EPHA3, RBMX,
CCDC90B, ZFP90, MRPL42, FOXG1, MAGEL2, HNRNPA1, OR2E1P, PJA1, SNHG33, MAGED2, BEX4, FBXL2, DYNC1I2, ZIC4, NIPSNAP1, ZNF197, LRRC49, EXOC5, IP6K2, EPM2AIP1, PYGO1, OAZ1, CAPNS1, ZNF737, PPP6R1,
MSANTD3-TMEFF1, TSPAN3, NCAM1, HSPA13, KLHL23, SDK2, TAGLN2, CAPZB, ZNF677, PAK5, ADGRL2, ZNF248, ARPC1B, RAB5C, CTNNA2, SCHIP1, ELAVL4, VEZT, ZNF300, RFX3, PHYHIPL, GPR149, FEZ1, FIGN, ZNF638,
PCBP4, AUTS2, SLC25A27, ZNF514, LRRC40, USP11, ZNF292, SLITRK1, HMGCS1, DNM2, CXXC4, CHMP4B, TLE5, CYBA, MAP1B, CCDC14, TET1, ZNF91, HACD3, VN1R107P, CLEC16A, PCDHA4, FAM13C, ZNF70P1, SUMO2,
SALL2, IFT20, ELAVL2, ZBED8, AASDHPPT, ZNF84, ZNF195, DAAM1, EPHA7, STOX2, FEZF1, ZNF606, ZNF462, PLCH1, VBP1, RAB1B, SOX6, KHDRBS2, ZNF627, IGBP1P3, ELF4, MTCO3P19, CDO1, PCBP1, MORN4,
TUBB2A, ACTL6B, WDR1, PFN1, TCAF1P1, ZNF649, DLX1, MTRNR2L12, RTN1, EHBP1L1, SPIN3, SHPRH, EFHD2, FDFT1, STAT6, NAP1L3, CCSER1, PTPN13, GREB1L, LRP10, MARCKS, HLA-A, NR2F1, ZNF253, MTND5P1,
UST, MTCL3, MRPL42P3, ERV3-1, RND3, EID1, PCDHA6, ARPC4, LCOR, CCNJ, TLN1, NUCB1, WDR74, BEX1, IL17RD, MAGEH1, BBS2, FAXC, ZNF512, CSK, ZBTB7B, GET1, KIAA0408, IGFBPL1, SKA2
